Organism: Homo sapiens
Source: Harmonizome dataset GO Biological Process Annotations 2015
Set type: biological process

Genes (11):
- CXCL13 (C-X-C motif chemokine ligand 13)
- TNFSF14 (TNF superfamily member 14)
- CCL5 (C-C motif chemokine ligand 5)
- S100A7 (S100 calcium binding protein A7)
- CCR2 (C-C motif chemokine receptor 2)
- CXCL10 (C-X-C motif chemokine ligand 10)
- ADAM10 (ADAM metallopeptidase domain 10)
- TMEM102 (transmembrane protein 102)
- ADAM17 (ADAM metallopeptidase domain 17)
- XCL1 (X-C motif chemokine ligand 1)
- WNT5A (Wnt family member 5A)

Gene set: regulation of t cell chemotaxis
Any process that modulates the rate, frequency or extent of T cell chemotaxis. T cell chemotaxis is the directed movement of a T cell in response to an external stimulus. (Gene Ontology, GO_0010819)
Link: http://amigo.geneontology.org/amigo/term/GO:0010819
